Organism: Rattus norvegicus
Source: Reactome, Enrichment Map gene sets
Note: members projected from human orthologs

Genes (4):
Ipmk, Ip6k1, Ippk, Ip6k2

Pathway: Synthesis of IPs in the nucleus
Identifier: 10186079
